Gene list: gastric diffuse adenocarcinoma
Species: Homo sapiens
Database: Harmonizome dataset DISEASES Text-mining Gene-Disease Association Evidence Scores
Set type: disease
Association: gene-disease associations from automated text-mining of biomedical literature
Measurement: association by text-mining

Genes (52):
ING5, INHBC, DFFA, CDH17, FAP, CTSE, CDH1, SCN10A, CD55, KRT18, CDX2, CXCR6, CTNNB1, TGFBR2, CXCL16, TGFB1, CASP6, PSCA, PKM, B4GALT5, GAST, KRT20, PGRMC1, PIP, PRSS1,
KRT7, FGF7, TGFBR1, TNS1, ABO, CA9, BSG, LYZ, PTGER4, FHIT, TIMP3, ACP3, APOLD1, MUC2, TYMP, PTEN, SMAD2, TP53, PDGFB, ZNF135, BAX, CD8B, SRC, VEGFA, CSN1S1,
IFT122, NF1
